# arthrogryposis, renal dysfunction, and cholestasis 2

Organism: Homo sapiens
Source: Rat Genome Database disease ontology annotations
Evidence codes: IAGP association of genotype and phenotype

An arthrogryposis, renal dysfunction, and cholestasis that has material basis in homozygous or compound heterozygous mutation in VIPAS39 on 14q24.3.

Genes annotated directly (1):
- VIPAS39 (VPS33B interacting protein, apical-basolateral polarity regulator, spe-39 homolog): IAGP from ClinVar; IAGP from OMIM; IAGP from ClinVar PMID:20190753; 2 more

Identifier: DOID:0111354
Synonyms: ARCS2
Parent terms: is a ARC syndrome
